cerebellar mossy fiber (GO:0044300)
Mus musculus, miEAA, GO Annotations indirect mature

microRNAs (23):
mmu-miR-1199-5p, mmu-miR-1306-5p, mmu-miR-136-5p, mmu-miR-149-5p, mmu-miR-17-5p, mmu-miR-1948-3p, mmu-miR-19b-3p, mmu-miR-205-5p, mmu-miR-223-3p, mmu-miR-301b-3p, mmu-miR-3082-5p, mmu-miR-30e-5p, mmu-miR-324-3p, mmu-miR-343, mmu-miR-344d-3p, mmu-miR-344e-3p, mmu-miR-410-3p, mmu-miR-452-3p, mmu-miR-466g, mmu-miR-5101, mmu-miR-590-3p, mmu-miR-712-5p, mmu-miR-9-5p
